Cell type: Microfold (M) cell, Intestine
Species: Homo sapiens
Database: CellMarker 2.0
Papers: Airway M Cells Arise in the Lower Airway Due to RANKL Signaling and Reside in the Bronchiolar Epithelium Associated With iBALT in Murine Models of Respiratory Disease. Frontiers in immunology 2019 (PMID 31244859)
Tissue: Intestine
Condition: normal

Marker genes (2):
- TNFAIP2 (TNF alpha induced protein 2): review (PMID 31244859)
- GP2 (glycoprotein 2): review (PMID 31244859)
